Organism: Homo sapiens
Source: Harmonizome dataset DrugBank Drug Targets
Set type: drug
Association: protein-drug associations by manual literature curation
Measurement: association by literature curation

Genes (10):
- PDE8B (phosphodiesterase 8B)
- PDE4B (phosphodiesterase 4B)
- PDE7A (phosphodiesterase 7A)
- PGD (phosphogluconate dehydrogenase)
- PDE4C (phosphodiesterase 4C)
- PDE4A (phosphodiesterase 4A)
- PDE8A (phosphodiesterase 8A)
- PDE4D (phosphodiesterase 4D)
- HRH1 (histamine receptor H1)
- PDE7B (phosphodiesterase 7B)

Gene set: Ketotifen
Link: http://www.drugbank.ca/drugs/DB00920
